# ABalpapppa

Organism: Caenorhabditis elegans
Source: Alliance of Genome Resources curated wild-type expression

embryonic cell

Genes expressed here (2):
- egl-18 (Putative transcription factor egl-18): (Nematoda Life Stage, in situ reporter) PMID:11532911
- elt-6 (Transcription factor elt-6): (Nematoda Life Stage, in situ reporter) PMID:11532911

Identifier: WBbt:0006701
Parent terms: is a embryonic cell
